# Nonsense-Mediated Decay (NMD)

Organism: Rattus norvegicus
Source: Reactome, Enrichment Map gene sets
Note: members projected from human orthologs

Genes (123):
- Rpl27 (ribosomal protein L27)
- LOC120097744 (60S ribosomal protein L37-like)
- ENSRNOG00000068086
- Magoh (mago homolog, exon junction complex subunit)
- Ppp2ca (protein phosphatase 2 catalytic subunit alpha)
- Upf1 (UPF1, RNA helicase and ATPase)
- Rps23 (ribosomal protein S23)
- Rps25 (ribosomal protein s25)
- Upf2 (UPF2, regulator of nonsense mediated mRNA decay)
- Fau (FAU ubiquitin like and ribosomal protein S30 fusion)
- Rpl13 (ribosomal protein L13)
- AABR07060610.1
- Upf3a (UPF3A, regulator of nonsense mediated mRNA decay)
- Rpl13a (ribosomal protein L13A)
- Smg1 (SMG1, nonsense mediated mRNA decay associated PI3K related kinase)
- Rpl19 (ribosomal protein L19)
- LOC134480579 (large ribosomal subunit protein eL21-like)
- Rbm8a (RNA binding motif protein 8A)
- Ppp2r2a (protein phosphatase 2, regulatory subunit B, alpha)
- Rpl36a (ribosomal protein L36A)
- Rps4x-ps13 (ribosomal protein S4, X-linked, pseudogene 13)
- Rpl9l2 (ribosomal protein L9 like 2)
- Smg9 (SMG9 nonsense mediated mRNA decay factor)
- Rpl35 (ribosomal protein L35)
- Rps3 (ribosomal protein S3)
- Rps5 (ribosomal protein S5)
- Rps27l (ribosomal protein S27-like)
- Rps17 (ribosomal protein S17)
- Rps15 (ribosomal protein S15)
- Rpl28 (ribosomal protein L28)
- Ppp2r1a (protein phosphatase 2 scaffold subunit A alpha)
- Rps15a (ribosomal protein S15a)
- Rpl6 (ribosomal protein L6)
- Rpl9 (ribosomal protein L9)
- Rps11 (ribosomal protein S11)
- Rps27a (ribosomal protein S27a)
- Rpl23al1 (ribosomal protein L23A like 1)
- Rpl27al3 (ribosomal protein L27A like 3)
- Rpl7a (ribosomal protein L7A)
- Gspt2 (G1 to S phase transition 2)
- Rps8 (ribosomal protein S8)
- Rps6 (ribosomal protein S6)
- Rpl12-ps2 (ribosomal protein L12, pseudogene 2)
- Ncbp1 (nuclear cap binding protein subunit 1)
- Rps16 (ribosomal protein S16)
- Rpl38 (ribosomal protein L38)
- Rps26-ps13 (ribosomal protein S26, pseudogene 13)
- Rpl18a (ribosomal protein L18A)
- Rpl23 (ribosomal protein L23)
- Pnrc2 (proline-rich nuclear receptor coactivator 2)
- Rpl12l2 (ribosomal protein L12 like 2)
- Rps10 (ribosomal protein S10)
- Rpl32 (ribosomal protein L32)
- Rps29 (ribosomal protein S29)
- Magohb (mago homolog B, exon junction complex subunit)
- LOC120093247 (60S ribosomal protein L29-like)
- Rpl14 (ribosomal protein L14)
- Rpl17 (ribosomal protein L17)
- Rpl26 (ribosomal protein L26)
- Rpl39l1 (ribosomal protein L39 like 1)
- Rpl30 (ribosomal protein L30)
- Rps14 (ribosomal protein S14)
- Etf1 (eukaryotic translation termination factor 1)
- LOC100910714 (60S ribosomal protein L36a-like)
- Rpsa (ribosomal protein SA)
- Rps12l8 (ribosomal protein S12 like 8)
- Rpl31 (ribosomal protein L31)
- Rpl10 (ribosomal protein L10)
- Smg5 (SMG5 nonsense mediated mRNA decay factor)
- Eif4g1 (eukaryotic translation initiation factor 4 gamma 1)
- Rpl12 (ribosomal protein L12)
- Dcp1a (decapping mRNA 1A)
- Rpl37 (ribosomal protein L37)
- Rnps1 (RNA binding protein with serine rich domain 1)
- AABR07029195.1
- Rpl5 (ribosomal protein L5)
- Upf3b (UPF3B, regulator of nonsense mediated mRNA decay)
- Gspt1 (G1 to S phase transition 1)
- Rpl3l (ribosomal protein L3-like)
- Rpl39 (ribosomal protein L39)
- Rplp0 (ribosomal protein lateral stalk subunit P0)
- Rps18 (ribosomal protein S18)
- Rpl4 (ribosomal protein L4)
- Pabpc1 (poly(A) binding protein, cytoplasmic 1)
- Smg6 (SMG6 nonsense mediated mRNA decay factor)
- Rps19 (ribosomal protein S19)
- Rpl8 (ribosomal protein L8)
- Rps21 (ribosomal protein S21)
- Rps9 (ribosomal protein S9)
- Casc3 (CASC3 exon junction complex subunit)
- Rps7 (ribosomal protein S7)
- Smg7 (SMG7 nonsense mediated mRNA decay factor)
- Rpl10a (ribosomal protein L10A)
- Rpl18 (ribosomal protein L18)
- Rps26 (ribosomal protein S26)
- Rpl36l3 (ribosomal protein L36 like 3)
- Rps2 (ribosomal protein S2)
- Ncbp2 (nuclear cap binding protein subunit 2)
- Rpl22 (ribosomal protein L22)
- Rps3a (ribosomal protein S3a)
- Rps24 (ribosomal protein S24)
- Rpl15 (ribosomal protein L15)
- Rpl3 (ribosomal protein L3)
- Smg8 (SMG8 nonsense mediated mRNA decay factor)
- Rpl11 (ribosomal protein L11)
- Rps28 (ribosomal protein S28)
- Rpl27a (ribosomal protein L27A)
- Rps4x (ribosomal protein S4, X-linked)
- Rpl35al8 (ribosomal protein L35A like 8)
- Rplp1 (ribosomal protein lateral stalk subunit P1)
- Rpl24 (ribosomal protein L24)
- Rps13 (ribosomal protein S13)
- Rpl36al1 (ribosomal protein L36A like 1)
- Rpl22l1 (ribosomal protein L22 like 1)
- Ubbl1 (ubiquitin B like 1)
- Rpl29 (ribosomal protein L29)
- Rpl10l (ribosomal protein L10 like)
- Rps27 (ribosomal protein S27)
- Rpl34 (ribosomal protein L34)
- Rpl7 (ribosomal protein L7)
- Eif4a3 (eukaryotic translation initiation factor 4A3)
- Rplp2 (ribosomal protein lateral stalk subunit P2)
- Rps20 (ribosomal protein S20)

Identifier: 10185781
